translation repressor activity
Bos taurus, Gene Ontology annotations

Antagonizes ribosome-mediated translation of mRNA into a polypeptide.

Identifier: GO:0030371
Parent terms: is a translation regulator activity
Child terms with annotated genes: mRNA regulatory element binding translation repressor activity (4)
Aspect: molecular function
Evidence codes: IBA biological aspect of ancestor; IEA electronic annotation; ISS sequence or structural similarity

Genes annotated directly (7):
- C14H8orf88 (chromosome 14 C8orf88 homolog): enables, IBA
- CYFIP1 (cytoplasmic FMR1 interacting protein 1): enables, IEA; ISS
- DAPL1 (death associated protein like 1): enables, ISS
- EIF4EBP1 (eukaryotic translation initiation factor 4E binding protein 1): enables, ISS; IBA
- EIF4EBP3 (eukaryotic translation initiation factor 4E binding protein 3): enables, IBA
- PAIP2 (poly(A) binding protein interacting protein 2): enables, IBA; IEA
- PAIP2B (poly(A) binding protein interacting protein 2B): enables, IBA

Genes annotated directly: enables, IEA (5):
SAMD4B FMR1 SAMD4A A0AAF6DM04 IFRD2

Further genes annotated to more specific terms (2):
- ZFP36 (ZFP36 ring finger protein)
- ZFP36L2 (ZFP36 ring finger protein like 2)
